microRNA set: PRKAR1A
Species: Homo sapiens
Database: miEAA, miRTarBase mature

microRNAs (37):
- hsa-miR-204-5p
- hsa-miR-17-5p
- hsa-miR-93-5p
- hsa-miR-20b-5p
- hsa-miR-1296-5p
- hsa-miR-6504-3p
- hsa-miR-33b-3p
- hsa-miR-192-5p
- hsa-miR-106a-5p
- hsa-miR-515-3p
- hsa-miR-519d-3p
- hsa-miR-24-2-5p
- hsa-miR-20a-5p
- hsa-miR-526b-3p
- hsa-miR-30a-5p
- hsa-miR-323a-3p
- hsa-miR-24-1-5p
- hsa-miR-324-3p
- hsa-miR-30e-5p
- hsa-miR-548az-5p
- hsa-miR-548t-5p
- hsa-miR-548n
- hsa-miR-519e-3p
- hsa-miR-1246
- hsa-miR-552-5p
- hsa-miR-25-3p
- hsa-miR-96-5p
- hsa-miR-106b-5p
- hsa-miR-30c-5p
- hsa-miR-155-5p
- hsa-miR-580-5p
- hsa-miR-16-5p
- hsa-miR-7515
- hsa-miR-3658
- hsa-miR-30b-5p
- hsa-miR-215-5p
- hsa-miR-30d-5p
